Organism: Homo sapiens
Source: Harmonizome dataset GO Biological Process Annotations 2023
Set type: biological process
Association: gene-biological process associations from curated gene annotations
Measurement: association by literature curation

Genes (197):
EIF4G1, GPC3, WNT5A, IL18, ASPSCR1, BAK1, CARD9, GBA1, EIF3D, LARP1B, PLK2, RIGI, NEDD4, SORL1, CDKN1B, RPL26, CD86, NSUN5, EIF4A3, IL1B, UPF3B, ATG7, PCIF1, ZCCHC4, EIF3E,
RAB1A, STUB1, YTHDF3, CD80, IL17D, NPM1, CSNK2A1, PLD1, HNRNPD, SSB, AKT1, TENT5B, APP, C4BPB, PERP, UPF3A, NR1H3, ROCK2, MAP2K5, CAPN3, MTOR, UHRF1, PRKDC, IL6, LARP1,
SNF8, VCP, EEF2, TGFB1, RAB7A, SAMD4A, CD28, YTHDF1, ERBB2, AGTR1, INS, APC2, MAPK7, ABCB10, ASB5, CASP8, LDB1, GUF1, TRIM32, C4BPA, BTRC, RPS6KB1, THBS1, PLA2G10, ABCA2,
SOX4, KLF2, TNFSF12, RBX1, EZR, ASB9, OAZ2, EIF4G3, RASGRP1, SEC22B, APC, LILRA2, TIPARP, DCAF1, VGLL4, IL12B, BCL10, APOE, GSK3A, FGFR4, CLN6, RPS27L, LARP4B, VPS35, RPS4X,
CSF1, DAB2IP, PASK, AURKAIP1, RILP, CYFIP2, NDUFA13, DDX3X, IDE, BARD1, FOXO1, MSN, TFR2, FXR2, POLDIP3, IL23R, FXR1, PRMT1, CSNK2A3, METTL3, PRR16, NSF, NIBAN1, RBM3, GSK3B,
LARP4, OAZ1, HSP90AA1, CLU, VIM, ISL1, EIF6, USP8, OGT, PYM1, AMER1, EGLN2, SLC6A9, NR1H2, WFS1, VIP, ASB11, INHBA, TLR9, RANBP9, IST1, TNFSF13B, CPEB3, MAPK8, RDX,
WNT7A, DDB1, BCL3, EIF3C, ELAVL1, PLK1, CHRNA7, PLXNB2, KLF4, RNF41, AGO2, FBXW11, VPS11, AXIN1, METTL14, TNFAIP3, SLC25A37, RAB1B, AGT, CUL4A, VPS28, PRKN, TNF, RPL5, MTPN,
PIWIL2, BAD, IL23A, ATG10, FADD, IL17F, FAF1, STX5, PSEN1, DACT1, CIRBP, ASPH, METTL5, LARP6, HDAC2, TBC1D10A, NAT10, NFKBIA, FMR1, PAEP, NKD1, OAZ3

Gene list: positive regulation of protein metabolic process
Any process that activates or increases the frequency, rate or extent of the chemical reactions and pathways involving a protein. (Gene Ontology, GO_0051247)
Link: http://amigo.geneontology.org/amigo/term/GO_0051247
